GO term: mitotic nuclear division
Species: Macaca mulatta
Database: Gene Ontology annotations
Description: A mitotic cell cycle process comprising the steps by which the nucleus of a eukaryotic cell divides; the process involves condensation of chromosomal DNA into a highly compacted form. Canonically, mitosis produces two daughter nuclei whose chromosome complement is identical to that of the mother cell.
Identifier: GO:0140014
Synonyms: mitosis
Parent terms: is a nuclear division; is a mitotic cell cycle process
Child terms with annotated genes: mitotic sister chromatid segregation (124); mitotic centrosome separation (4); exit from mitosis (9); mitotic nuclear membrane organization (3)
Aspect: biological process
Evidence codes: IBA biological aspect of ancestor; IEA electronic annotation

Genes annotated directly (3):
- CCDC86 (coiled-coil domain containing 86): involved in, IEA
- KLHDC8B (kelch domain containing 8B): involved in, IBA; IEA
- USP16 (ubiquitin specific peptidase 16): involved in, IEA

Further genes annotated to more specific terms (134):
A0A1D5QK65, A0A5F8A6J7, AAAS, ABRAXAS1, ABRAXAS2, AKAP8, AKAP8L, ANKLE2, ANKRD53, ARHGEF10, AURKA, AURKB, BECN1, BOD1, BROX, CCDC61, CCDC66, CCNB1, CDC23, CDCA8, CDT1, CENPA, CENPC, CENPE, CENPI,
CEP192, CHAMP1, CHEK2, CHMP1B, CHMP2A, CHMP2B, CHMP3, CHMP4A, CHMP4B, CHMP4C, CHMP5, CHMP6, CHMP7, CLASP1, CLASP2, CTDP1, CUL3, DCTN2, DIS3L2, EML3, EML4, EPS8, ESPL1, GOLGA2, H3-3B,
H3Y1, INO80, KANSL1, KANSL3, KATNB1, KIF11, KIF14, KIF18A, KIF18B, KIF22, KIF23, KIF2A, KIF2C, KIF3B, KIF4A, KIF4B, KIFC1, KNSTRN, KNTC1, KPNB1, LSM14A, MAD1L1, MAP9, MAPRE1, MIS12,
MISP, MZT1, NCAPD2, NCAPD3, NCAPG, NCAPG2, NCAPH, NCAPH2, NDC80, NDE1, NDEL1, NIPBL, NSL1, NUDC, NUF2, NUP62, NUSAP1, PHF13, PIBF1, PLK1, PRC1, PRICKLE1, PSRC1, RAB11A, RACGAP1,
RANGRF, REEP4, RHOA, RRS1, SKA1, SKA2, SKA3, SMC1A, SMC2, SMC3, SMC4, SNTB2, SOX7, SPAG5, SPAST, SPDL1, SPICE1, STAG1, STAG2, TEX14, TM9SF1, TPX2, TTK, TTN, TUBG2,
UBE2S, UHRF1, VPS4A, VPS4B, WAPL, WRAP73, ZNF207, ZW10, ZWINT
